nucleolar exosome (RNase complex) (GO:0101019)
Mus musculus, miEAA, GO Annotations indirect mature

microRNAs (27):
- mmu-miR-804
- mmu-miR-298-5p
- mmu-miR-3082-5p
- mmu-miR-3089-5p
- mmu-miR-3473d
- mmu-miR-10a-5p
- mmu-miR-759
- mmu-miR-139-5p
- mmu-miR-1195
- mmu-miR-292a-5p
- mmu-miR-3097-3p
- mmu-miR-290a-5p
- mmu-miR-340-5p
- mmu-miR-204-5p
- mmu-miR-3074-1-3p
- mmu-miR-665-3p
- mmu-miR-339-5p
- mmu-miR-674-5p
- mmu-miR-211-5p
- mmu-miR-5135
- mmu-miR-380-3p
- mmu-miR-717
- mmu-miR-10b-5p
- mmu-miR-706
- mmu-miR-709
- mmu-miR-509-5p
- mmu-miR-343
